microRNA set: GO0043330 response to exogenous dsrna
Species: Homo sapiens
Database: miEAA, miRWalk GO mature

microRNAs (28):
hsa-let-7b-5p, hsa-miR-1-3p, hsa-miR-100-5p, hsa-miR-124-3p, hsa-miR-1260a, hsa-miR-145-5p, hsa-miR-146a-5p, hsa-miR-155-3p, hsa-miR-16-5p, hsa-miR-186-5p, hsa-miR-193b-3p, hsa-miR-221-3p, hsa-miR-222-3p, hsa-miR-24-3p, hsa-miR-29c-3p, hsa-miR-30a-5p, hsa-miR-30e-3p, hsa-miR-320b, hsa-miR-331-3p, hsa-miR-335-5p, hsa-miR-342-5p, hsa-miR-34a-5p, hsa-miR-423-3p, hsa-miR-423-5p, hsa-miR-483-5p,
hsa-miR-615-3p, hsa-miR-877-3p, hsa-miR-98-5p
